# RPMI-7951

Organism: Homo sapiens
Source: Enrichr library DepMap CRISPR GeneDependency CellLines 2023
Set type: genes whose CRISPR knockout reduces the fitness of a cancer cell line
Resource: https://depmap.org/

Genes (420):
ACACA, ACD, ADAM11, ADAT3, AK2, AKR1B15, ALG10B, AMY2A, ANKRD11, AP3B1, APC, ARHGAP11A, ARMC5, ARPC2, ARPP19, ASCC3, ASPM, ATAD5, ATG9A, ATP13A1, ATP23, ATP5MG, ATXN10, AUP1, AURKAIP1,
AVPR1A, BARD1, BARHL2, BECN1, BET1, BIRC2, BIRC6, BLTP2, BMPR1A, BOLA3, BRAF, BRAT1, BRCA1, BRCA2, BRD2, BRI3BP, C18ORF21, C19orf25, C1QTNF4, C3orf38, CAD, CARM1, CASC3, CCDC12, CCDC137,
CCDC6, CCS, CD2BP2, CDC25B, CDC42SE1, CDK6, CEBPB, CEP85, CERS2, CHD8, CHTF18, CIMAP3, CIT, CITED4, CKAP2, CKS2, CLCC1, CMC1, CMIP, CNIH4, CNOT2, CNOT7, CNOT9, CNTNAP3B, COA5,
COASY, COG2, COG4, COQ2, COX5B, COX6C, COXFA4, CPAMD8, CRK, CSH2, CTC1, CTDNEP1, CXCL2, CYB5R4, DDA1, DHX30, DICER1, DMRTB1, DNLZ, DOCK7, DOLK, DPH2, DPM3, DPY30, DROSHA,
DUXA, EAF1, EDF1, EEFSEC, EFR3A, EGLN1, EHMT2, EIF4E2, EIF5B, ELAVL1, ELMO2, ENO1, EPN3, EXOC8, EXTL2, F3, FADD, FAM229A, FAM25A, FAM50A, FANCM, FAR2, FBXO7, FERMT2, FOXO3,
FOXO3B, FUBP1, GET4, GGNBP2, GLRX3, GLRX5, GOLGA8R, GOLT1B, GON4L, GOT2, GPATCH1, GPX8, H1-2, H4C1, HAP1, HEATR3, HEXIM1, HNRNPA1L2, HOXC10, HOXC13, HOXC9, HSF1, HSP90AB1, HUS1, IDH3A,
IGLON5, ILK, INHBE, INTS10, INTS14, INTS15, IPPK, ISCA1, ITGA1, ITGAV, ITGB5, JMJD6, KATNB1, KCTD10, KDM5C, KDM8, KDSR, KIF14, KIF20B, KIF22, KIF27, KIFC1, KLF16, KLF6, KMT5B,
KPNA2, KRAS, KRTAP4-9, KRTAP9-6, KRTCAP2, LAMTOR1, LAMTOR4, LCE3A, LCMT1, LENG1, LIN7C, LLPH, LMNA, LRRC37A2, LSM14A, LST1, LUC7L2, MAEA, MANF, MAP3K7, MAPRE1, MARCHF5, MARCHF9, MARCKS, MARK2,
MAST1, MATR3, MBTD1, MCCD1, MCMBP, MED10, MED7, MICOS10, MIOS, MKI67, MON2, MRE11, MRPL58, MRPS30, MSL1, MTA2, MYL6, MYO9B, MZT2A, NAA30, NAA38, NACA2, NAMPT, NASP, NAV1,
NCKAP1, NCOA5, NDE1, NDUFA13, NDUFA2, NDUFA5, NDUFA6, NDUFA8, NDUFAF4, NDUFAF7, NDUFB4, NDUFB8, NDUFS7, NDUFV1, NFATC2IP, NFIC, NFKBIE, NFRKB, NIPBL, NISCH, NME2, NPEPPS, NSMCE1, NSMCE2, NSMCE4A,
NUP58, NXT1, OLA1, OR1E2, OR4K1, OR4N2, OTUB1, OTUD5, PABIR1, PAK2, PC, PDCD6IP, PDCL, PDCL3, PDGFRA, PDS5A, PGPEP1, PI4KB, PIK3CA, PIK3CD, PKN2, PMVK, PNISR, PNKP, POC1A,
POLR2M, POM121, PPHLN1, PPL, PPP6C, PPP6R3, PRCC, PRDM10, PRDX1, PRDX2, PRKAR1A, PRKRIP1, PSMG1, PSRC1, PSTK, PTK2, PTMS, PTTG1, PXN, PYURF, QRICH1, RAB1A, RAB7A, RB1CC1, RBM10,
RC3H1, RELA, RFC1, RHBDF1, RMI2, RMND5A, RNF168, RNF31, RNF40, RRAGA, RSAD1, RSPH9, RSRC2, SCYL1, SEPHS2, SEPSECS, SETD2, SFTA2, SHLD2, SLC38A2, SLC39A10, SLC44A3, SLFNL1, SLIRP, SMARCA4,
SMIM7, SMS, SNRNP48, SPAG5, SPAG9, SPNS1, SPTSSA, SREK1IP1, SRRM2, SSBP3, ST3GAL1, STAMBP, STK3, STN1, SUGP2, SULT1A1, SVBP, TACC3, TADA2A, TAF1D, TAP1, TAS2R46, TBC1D28, TBX3, TEFM,
TEN1, TFAP2C, THAP5, THOC6, THRAP3, TIPARP, TIPRL, TLN1, TMEM11, TMEM167A, TPRKB, TRAF2, TRAF6, TRAPPC13, TRIM9, TRIO, TROAP, TSEN34, TSFM, TSPYL5, TUBB4B, TXNRD1, UBA5, UBA6, UBB,
UBE2H, UBE2V1, UBE2Z, UBE4B, UBIAD1, UBR5, UFC1, UFL1, UFM1, USE1, USP32, UTP14A, VCL, VPS16, VPS29, VPS36, VPS39, VPS4A, VPS53, VPS54, WAC, WAPL, WDR26, WDR73, WWTR1,
XAGE3, XIAP, XPR1, XRCC2, XYLT2, YAP1, ZBTB7A, ZC3H13, ZEB2, ZFC3H1, ZFR, ZFX, ZNF143, ZNF217, ZNF468, ZNF622, ZNF638, ZNF91, ZRANB2, ZW10
